# thiomorpholine-carboxylate dehydrogenase activity

Organism: Sus scrofa
Source: Gene Ontology annotations
Aspect: molecular function
Evidence codes: IEA electronic annotation

Catalysis of the reaction: NAD(P)+ + thiomorpholine-3-carboxylate = NAD(P)H + 3,4-dehydro-1,4-thiomorpholine-3-carboxylate.

Genes annotated directly (1):
- CRYM (crystallin mu): enables, IEA

Identifier: GO:0047127
Parent terms: is a oxidoreductase activity, acting on the CH-NH group of donors, NAD or NADP as acceptor
